# unilateral renal agenesis

Organism: Homo sapiens
Source: Harmonizome dataset HPO Gene-Disease Associations
Set type: phenotype
Association: gene-phenotype associations by mapping disease genes to disease phenotypes
Measurement: association by data aggregation

A unilateral form of agenesis of the kidney. (Human Phenotype Ontology, HP_0000122)

Genes (9):
HNF1B, MBTPS2, WNT4, ANOS1, TBX1, GDF6, PTPN11, PROKR2, SF3B4

Link: http://compbio.charite.de/hpoweb/showterm?id=HP:0000122
